Acute undifferentiated leukemia
Homo sapiens, Orphanet rare diseases and associated genes

A rare acute leukemia of ambiguous lineage characterized by clonal proliferation of primitive hematopoietic cells, primarily in the bone marrow and blood, lacking lineage-specific markers and detectable genotypic alterations. The patients present with leukocytosis, anemia, variable platelet count and a variety of nonspecific symptoms related to ineffective hematopoesis (fatigue, bleeding and bruising, recurrent infections, bone pain) and/or extramedullary site involvement (lymphadenopathy, splenomegaly, hepatomegaly).

Identifier: ORPHA:98835
Parent terms: is a Acute leukemia of ambiguous lineage

Associated genes (1):
- KMT2A (lysine methyltransferase 2A): part of a fusion gene, PMID:11579461
